Disease: athyreosis
Species: Homo sapiens
Database: GenCC gene-disease validity submissions
Identifier: MONDO:0019855

Genes (4):
- NKX2-5 (NK2 homeobox 5): supportive (autosomal dominant, Orphanet) PMID:16418214 PMID:25905381
- PAX8 (paired box 8): supportive (autosomal dominant, Orphanet) PMID:25905381
- SLC26A4 (solute carrier family 26 member 4): supportive (autosomal dominant, Orphanet) PMID:24248179
- TSHR (thyroid stimulating hormone receptor): supportive (autosomal dominant, Orphanet) PMID:14725684
